Gene list: Molluscum contagiosum virus subtype 1 MC079R (gene: MC079R)
Species: Homo sapiens
Database: Enrichr library Virus-Host PPI P-HIPSTer 2020
Set type: human proteins that interact, or are predicted to interact, with a virus or viral protein
Resource: http://phipster.org/

Genes (27):
- NPM1 (nucleophosmin 1)
- ELAVL1 (ELAV like RNA binding protein 1)
- SRC (SRC proto-oncogene, non-receptor tyrosine kinase)
- UBC (ubiquitin C)
- YWHAG (tyrosine 3-monooxygenase/tryptophan 5-monooxygenase activation protein gamma)
- SYNC (syncoilin, intermediate filament protein)
- ESR1 (estrogen receptor 1)
- YWHAQ (tyrosine 3-monooxygenase/tryptophan 5-monooxygenase activation protein theta)
- YWHAH (tyrosine 3-monooxygenase/tryptophan 5-monooxygenase activation protein eta)
- RAD23B (RAD23 nucleotide excision repair protein B)
- VCP (valosin containing protein)
- YWHAE (tyrosine 3-monooxygenase/tryptophan 5-monooxygenase activation protein epsilon)
- SUMO2 (small ubiquitin like modifier 2)
- POLR2B (RNA polymerase II subunit B)
- PTK2B (protein tyrosine kinase 2 beta)
- STAT1 (signal transducer and activator of transcription 1)
- PTK2 (protein tyrosine kinase 2)
- BRCA1 (BRCA1 DNA repair associated)
- VCAM1 (vascular cell adhesion molecule 1)
- UBD (ubiquitin like modifier D)
- SUMO1 (small ubiquitin like modifier 1)
- FN1 (fibronectin 1)
- CDK2 (cyclin dependent kinase 2)
- SQSTM1 (sequestosome 1)
- YWHAB (tyrosine 3-monooxygenase/tryptophan 5-monooxygenase activation protein beta)
- YWHAZ (tyrosine 3-monooxygenase/tryptophan 5-monooxygenase activation protein zeta)
- HSPA4 (heat shock protein family A (Hsp70) member 4)
